Gene list: Chondroblastoma
Species: Homo sapiens
Database: Enrichr library Rare Diseases AutoRIF Gene Lists
Set type: genes associated with a disease
Resource: https://amp.pharm.mssm.edu/geneshot/

Genes (144):
- ACTA2 (actin alpha 2, smooth muscle)
- ACTB (actin beta)
- ACTG1 (actin gamma 1)
- ADCY1 (adenylate cyclase 1)
- AGA (aspartylglucosaminidase)
- ALK (ALK receptor tyrosine kinase)
- ANO1 (anoctamin 1)
- ARC (activity regulated cytoskeleton associated protein)
- ATP5F1B (ATP synthase F1 subunit beta)
- ATRX (ATRX chromatin remodeler)
- BAD (BCL2 associated agonist of cell death)
- BCL2 (BCL2 apoptosis regulator)
- BCOR (BCL6 corepressor)
- BMP2 (bone morphogenetic protein 2)
- BOLL (boule RNA binding protein)
- BRAF (B-Raf proto-oncogene, serine/threonine kinase)
- BSG (basigin (Ok blood group))
- C2 (complement C2)
- C3 (complement C3)
- C5 (complement C5)
- C6 (complement C6)
- CA10 (carbonic anhydrase 10 (inactive))
- CBL (Cbl proto-oncogene)
- CBS (cystathionine beta-synthase)
- CCNB3 (cyclin B3)
- CCND1 (cyclin D1)
- CD14 (CD14 molecule)
- CD163 (CD163 molecule)
- CD34 (CD34 molecule)
- CD68 (CD68 molecule)
- CD99 (CD99 molecule (Xg blood group))
- CDH11 (cadherin 11)
- CDK4 (cyclin dependent kinase 4)
- CDKN1A (cyclin dependent kinase inhibitor 1A)
- CDKN2A (cyclin dependent kinase inhibitor 2A)
- CHI3L1 (chitinase 3 like 1)
- CIC (capicua transcriptional repressor)
- CKAP4 (cytoskeleton associated protein 4)
- CLC (Charcot-Leyden crystal galectin)
- COL10A1 (collagen type X alpha 1 chain)
- COL2A1 (collagen type II alpha 1 chain)
- COL4A2 (collagen type IV alpha 2 chain)
- CYP19A1 (cytochrome P450 family 19 subfamily A member 1)
- DMP1 (dentin matrix acidic phosphoprotein 1)
- DPYSL5 (dihydropyrimidinase like 5)
- DUX4 (double homeobox 4)
- EDA (ectodysplasin A)
- EWSR1 (EWS RNA binding protein 1)
- EXT1 (exostosin glycosyltransferase 1)
- EXT2 (exostosin glycosyltransferase 2)
- EXTL2 (exostosin like glycosyltransferase 2)
- EZR (ezrin)
- F2 (coagulation factor II, thrombin)
- FAS (Fas cell surface death receptor)
- FAT1 (FAT atypical cadherin 1)
- FES (FES proto-oncogene, tyrosine kinase)
- FGF2 (fibroblast growth factor 2)
- FGF23 (fibroblast growth factor 23)
- FGFR1 (fibroblast growth factor receptor 1)
- FGFR3 (fibroblast growth factor receptor 3)
- FLI1 (Fli-1 proto-oncogene, ETS transcription factor)
- GAL (galanin and GMAP prepropeptide)
- GAN (gigaxonin)
- GFAP (glial fibrillary acidic protein)
- H3-3A (H3.3 histone A)
- H3-3B (H3.3 histone B)
- HP (haptoglobin)
- IDH1 (isocitrate dehydrogenase (NADP(+)) 1)
- IDH2 (isocitrate dehydrogenase (NADP(+)) 2)
- IHH (Indian hedgehog signaling molecule)
- KIT (KIT proto-oncogene, receptor tyrosine kinase)
- KRAS (KRas proto-oncogene, GTPase)
- KY (kyphoscoliosis peptidase)
- LAT (linker for activation of T cells)
- LGALS1 (galectin 1)
- MAK (male germ cell associated kinase)
- MAL (mal, T cell differentiation protein (MAL blood group))
- MARCO (macrophage receptor with collagenous structure)
- MDM2 (MDM2 proto-oncogene)
- ME3 (malic enzyme 3)
- MEN1 (menin 1)
- MITF (melanocyte inducing transcription factor)
- MKI67 (marker of proliferation Ki-67)
- MSC (musculin)
- MTOR (mechanistic target of rapamycin kinase)
- MYB (MYB proto-oncogene, transcription factor)
- MYC (MYC proto-oncogene, bHLH transcription factor)
- NIN (ninein)
- NMS (neuromedin S)
- NSD2 (nuclear receptor binding SET domain protein 2)
- NSF (N-ethylmaleimide sensitive factor, vesicle fusing ATPase)
- OSCAR (osteoclast associated Ig-like receptor)
- PCNA (proliferating cell nuclear antigen)
- PDPN (podoplanin)
- PGM1 (phosphoglucomutase 1)
- POLE (DNA polymerase epsilon, catalytic subunit)
- POR (cytochrome p450 oxidoreductase)
- PRC1 (protein regulator of cytokinesis 1)
- PTGS2 (prostaglandin-endoperoxide synthase 2)
- PTH (parathyroid hormone)
- PTHLH (parathyroid hormone like hormone)
- RAN (RAN, member RAS oncogene family)
- RB1 (RB transcriptional corepressor 1)
- RCN3 (reticulocalbin 3)
- REN (renin)
- RUNX2 (RUNX family transcription factor 2)
- S100A2 (S100 calcium binding protein A2)
- S100B (S100 calcium binding protein B)
- SATB2 (SATB homeobox 2)
- SELL (selectin L)
- SETD2 (SET domain containing 2, histone lysine methyltransferase)
- SLC4A3 (solute carrier family 4 member 3)
- SMARCB1 (SWI/SNF related BAF chromatin remodeling complex subunit B1)
- SOST (sclerostin)
- SOX10 (SRY-box transcription factor 10)
- SOX9 (SRY-box transcription factor 9)
- SP7 (Sp7 transcription factor)
- SPARC (secreted protein acidic and cysteine rich)
- SRD5A1 (steroid 5 alpha-reductase 1)
- SRI (sorcin)
- SRY (sex determining region Y)
- TCF12 (transcription factor 12)
- TES (testin LIM domain protein)
- TF (transferrin)
- TFAP2A (transcription factor AP-2 alpha)
- TFAP2C (transcription factor AP-2 gamma)
- TG (thyroglobulin)
- TGFB1 (transforming growth factor beta 1)
- TNF (tumor necrosis factor)
- TNFRSF11A (TNF receptor superfamily member 11a)
- TNFRSF8 (TNF receptor superfamily member 8)
- TNFSF11 (TNF superfamily member 11)
- TP53 (tumor protein p53)
- TP63 (tumor protein p63)
- TRPM2 (transient receptor potential cation channel subfamily M member 2)
- TUBA1C (tubulin alpha 1c)
- TUBB (tubulin beta class I)
- TWIST1 (twist family bHLH transcription factor 1)
- USP6 (ubiquitin specific peptidase 6)
- VIM (vimentin)
- VIP (vasoactive intestinal peptide)
- YWHAZ (tyrosine 3-monooxygenase/tryptophan 5-monooxygenase activation protein zeta)
- ZMYND11 (zinc finger MYND-type containing 11)
- ZNF133 (zinc finger protein 133)
